Disease: Irritability, CTCAE
Species: Homo sapiens
Database: DisGeNET, all sources
UMLS: C4552810
Class: Finding

Score 0.3 or more (1):
- TRPV4 (transient receptor potential cation channel subfamily V member 4)

Score 0.1 to 0.3 (139):
- ACOX1 (acyl-CoA oxidase 1)
- ADAR (adenosine deaminase RNA specific)
- ALPL (alkaline phosphatase, biomineralization associated)
- AMT (aminomethyltransferase)
- FAS (Fas cell surface death receptor)
- AQP2 (aquaporin 2)
- ARG1 (arginase 1)
- ASAH1 (N-acylsphingosine amidohydrolase 1)
- ASL (argininosuccinate lyase)
- ASS1 (argininosuccinate synthase 1)
- ATP5F1A (ATP synthase F1 subunit alpha)
- AVP (arginine vasopressin)
- AVPR2 (arginine vasopressin receptor 2)
- BMPR1A (bone morphogenetic protein receptor type 1A)
- C4A (complement C4A (Chido/Rodgers blood group))
- CACNA1A (calcium voltage-gated channel subunit alpha1 A)
- SLC25A20 (solute carrier family 25 member 20)
- CCR1 (C-C motif chemokine receptor 1)
- CPOX (coproporphyrinogen oxidase)
- CPS1 (carbamoyl-phosphate synthase 1)
- CYP27B1 (cytochrome P450 family 27 subfamily B member 1)
- DDC (dopa decarboxylase)
- DNMT1 (DNA methyltransferase 1)
- CLN8 (CLN8 transmembrane ER and ERGIC protein)
- FBP1 (fructose-bisphosphatase 1)
- FOXG1 (forkhead box G1)
- GCDH (glutaryl-CoA dehydrogenase)
- GCH1 (GTP cyclohydrolase 1)
- GCSH (glycine cleavage system protein H)
- GLDC (glycine decarboxylase)
- GNAS (GNAS complex locus)
- GRIA4 (glutamate ionotropic receptor AMPA type subunit 4)
- GRN (granulin precursor)
- MSH6 (mutS homolog 6)
- GYS2 (glycogen synthase 2)
- HTT (huntingtin)
- HLA-B (major histocompatibility complex, class I, B)
- HLA-DQB1 (major histocompatibility complex, class II, DQ beta 1)
- HLCS (holocarboxylase synthetase)
- HSPG2 (heparan sulfate proteoglycan 2)
- IL10 (interleukin 10)
- IL12A (interleukin 12A)
- ITPA (inosine triphosphatase)
- KRAS (KRas proto-oncogene, GTPase)
- EPCAM (epithelial cell adhesion molecule)
- MAPT (microtubule associated protein tau)
- MECP2 (methyl-CpG binding protein 2)
- MEFV (MEFV innate immunity regulator, pyrin)
- MLH1 (mutL homolog 1)
- MSH2 (mutS homolog 2)
- MT-ATP6 (mitochondrially encoded ATP synthase 6)
- NDP (norrin cystine knot growth factor NDP)
- NDUFS1 (NADH:ubiquinone oxidoreductase core subunit S1)
- NTRK1 (neurotrophic receptor tyrosine kinase 1)
- OTC (ornithine transcarbamylase)
- PAH (phenylalanine hydroxylase)
- PIK3CA (phosphatidylinositol-4,5-bisphosphate 3-kinase catalytic subunit alpha)
- PMS1 (PMS1 homolog 1, mismatch repair system component)
- PMS2 (PMS1 homolog 2, mismatch repair system component)
- PPT1 (palmitoyl-protein thioesterase 1)
- PRF1 (perforin 1)
- PRNP (prion protein (Kanno blood group))
- PSEN1 (presenilin 1)
- PTS (6-pyruvoyltetrahydropterin synthase)
- QDPR (quinoid dihydropteridine reductase)
- RPS20 (ribosomal protein S20)
- SDHA (succinate dehydrogenase complex flavoprotein subunit A)
- SDHB (succinate dehydrogenase complex iron sulfur subunit B)
- SDHD (succinate dehydrogenase complex subunit D)
- ST3GAL3 (ST3 beta-galactoside alpha-2,3-sialyltransferase 3)
- SLC1A2 (solute carrier family 1 member 2)
- SLC1A4 (solute carrier family 1 member 4)
- SLC2A1 (solute carrier family 2 member 1)
- SLC6A3 (solute carrier family 6 member 3)
- SLC16A2 (solute carrier family 16 member 2)
- SLC25A1 (solute carrier family 25 member 1)
- SMARCB1 (SWI/SNF related BAF chromatin remodeling complex subunit B1)
- STAT4 (signal transducer and activator of transcription 4)
- ABCC8 (ATP binding cassette subfamily C member 8)
- TCN2 (transcobalamin 2)
- TGFBR2 (transforming growth factor beta receptor 2)
- TH (tyrosine hydroxylase)
- TK2 (thymidine kinase 2)
- TLR4 (toll like receptor 4)
- TP53 (tumor protein p53)
- TYROBP (transmembrane immune signaling adaptor TYROBP)
- VCP (valosin containing protein)
- VDR (vitamin D receptor)
- KLRC4 (killer cell lectin like receptor C4)
- STX16 (syntaxin 16)
- SUCLA2 (succinate-CoA ligase ADP-forming subunit beta)
- ST3GAL5 (ST3 beta-galactoside alpha-2,3-sialyltransferase 5)
- SQSTM1 (sequestosome 1)
- AIFM1 (apoptosis inducing factor mitochondria associated 1)
- SLC25A13 (solute carrier family 25 member 13)
- RNASEH2A (ribonuclease H2 subunit A)
- CPLX1 (complexin 1)
- CLP1 (cleavage factor polyribonucleotide kinase subunit 1)
- TREX1 (three prime repair exonuclease 1)
- FAN1 (FANCD2 and FANCI associated nuclease 1)
- COG4 (component of oligomeric golgi complex 4)
- SAMHD1 (SAM and HD domain containing deoxynucleoside triphosphate triphosphohydrolase 1)
- CHMP2B (charged multivesicular body protein 2B)
- PHGDH (phosphoglycerate dehydrogenase)
- HIBCH (3-hydroxyisobutyryl-CoA hydrolase)
- MLH3 (mutL homolog 3)
- NDUFAF4 (NADH:ubiquinone oxidoreductase complex assembly factor 4)
- NSDHL (NAD(P) dependent 3-beta-hydroxysteroid dehydrogenase NSDHL)
- SEPSECS (Sep (O-phosphoserine) tRNA:Sec (selenocysteine) tRNA synthase)
- GLRX5 (glutaredoxin 5)
- ERAP1 (endoplasmic reticulum aminopeptidase 1)
- TREM2 (triggering receptor expressed on myeloid cells 2)
- TMEM106B (transmembrane protein 106B)
- VPS53 (VPS53 subunit of GARP complex)
- SLC39A4 (solute carrier family 39 member 4)
- NAXD (NAD(P)HX dehydratase)
- JPH3 (junctophilin 3)
- TBC1D24 (TBC1 domain family member 24)
- SLC25A19 (solute carrier family 25 member 19)
- IFIH1 (interferon induced with helicase C domain 1)
- SEMA4A (semaphorin 4A)
- TMEM237 (transmembrane protein 237)
- RNASEH2B (ribonuclease H2 subunit B)
- EHMT1 (euchromatic histone lysine methyltransferase 1)
- UBA5 (ubiquitin like modifier activating enzyme 5)
- PANK2 (pantothenate kinase 2)
- SLC19A3 (solute carrier family 19 member 3)
- RNASEH2C (ribonuclease H2 subunit C)
- PRRT2 (proline rich transmembrane protein 2)
- NACC1 (nucleus accumbens associated 1)
- SLC46A1 (solute carrier family 46 member 1)
- CYP2R1 (cytochrome P450 family 2 subfamily R member 1)
- IL23R (interleukin 23 receptor)
- IBA57 (iron-sulfur cluster assembly factor IBA57)
- C9orf72 (C9orf72-SMCR8 complex subunit)
- UBAC2 (UBA domain containing 2)
- NHLRC2 (NHL repeat containing 2)
- SDHAF1 (succinate dehydrogenase complex assembly factor 1)
- IL12A-AS1 (IL12A antisense RNA 1)
